Organism: Homo sapiens
Source: miEAA, NPInter mature

microRNAs (4):
hsa-miR-129-5p, hsa-miR-135b-5p, hsa-miR-296-3p, hsa-miR-346

microRNA set: AL358781.1
